# SLC7A1

Organism: Homo sapiens
Source: Harmonizome dataset Pathway Commons Protein-Protein Interactions
Set type: interacting protein
Association: protein-protein associations from low-throughput or high-throughput protein-protein interaction data
Measurement: association by data aggregation

solute carrier family 7 (cationic amino acid transporter, y+ system), member 1.  (NCBI Entrez Gene Database, 6541)

Genes (152):
ABCC4, ACTN4, ADD1, ADGRL4, AGR2, AKT1, ANXA1, ANXA2, AP1B1, AP2A2, AP2B1, APP, ARHGEF10L, ATP1A1, ATP1B3, ATP6V0A2, BAG3, BPNT1, BSG, CAMK2G, CAND1, CAPZB, CD40, CD44, CD47,
CD59, CD63, CD9, CDC42, CDCP1, CLDND1, CLTA, CLTC, COBLL1, CST4, CSTA, CTNNA1, DNM2, DSTN, DTYMK, EHD1, EIF3M, ELAVL1, EMP1, EMP3, ENO1, EPB41L1, EPCAM, EZR, FAP,
FCHO2, FLNA, FLNB, FLNC, GET3, GLMP, GPA33, HGSNAT, HLA-A, ICAM2, IGF2BP2, IL13RA2, ILF3, IQGAP1, ITGA2, ITGA3, ITGA6, ITGAV, ITGB1, ITGB4, ITGB5, IWS1, KRAS, LAMP1, LAMP2,
LNPEP, LPCAT2, MAPRE1, MAX, MCAM, MIF, MOGS, MPZL1, MPZL2, MSN, MUC13, MYC, MYL12A, MYL6, MYL6B, MYO1A, NPC1, NPM1, NPTN, PACC1, PDCD10, PHACTR4, PIP, PITPNB, PLCB3,
PLEC, PLPP2, PRKDC, PRNP, PTGES2, PTPRJ, PTTG1IP, RAB12, RAB14, RAB15, RAB1A, RAB5C, RAB6A, RAB7A, RAC1, RAC2, RDX, RHOB, RRAS, RSU1, SCARB2, SDCBP, SLC11A2, SLC12A2, SLC15A4,
SLC1A5, SLC25A11, SLC29A1, SLC2A1, SLC2A14, SLC2A3, SLC36A4, SLC3A2, SLC43A3, SLC46A1, SLC9A7, SLCO3A1, SPPL2A, SPTAN1, SPTBN1, SRP14, SYNGR2, SYPL1, TFRC, TMEM181, TMEM87A, TOMM34, TOMM70, TSPAN3, UBC,
UBQLN2, WASHC4

Link: http://www.ncbi.nlm.nih.gov/gene/6541
